Organism: Homo sapiens
Source: MSigDB 2026.2.Hs, BioCarta pathways

Members (6):
BMAL1, CLOCK, CRY1, CRY2, CSNK1E, PER1

Set: BIOCARTA_CIRCADIAN_PATHWAY
Circadian Rhythms
